PMC8688507-41598 2021 Article 3260.Nxml--I Proteins Enriched More Than Two-Fold In MYCL-WT Compared With MYCL-ΔMB0 EpiP MYCL
Homo sapiens, Enrichr library Rummagene transcription factors

Study: PMC8688507
Set type: gene sets mined from supplementary tables of open-access papers
Resource: https://rummagene.com/

Genes (47):
- ABI3BP (ABI family member 3 binding protein)
- ACIN1 (apoptotic chromatin condensation inducer 1)
- ACSL4 (acyl-CoA synthetase long chain family member 4)
- ARL8A (ARF like GTPase 8A)
- ASAH1 (N-acylsphingosine amidohydrolase 1)
- ATG3 (autophagy related 3)
- ATP5ME (ATP synthase membrane subunit e)
- BAG5 (BAG cochaperone 5)
- BLOC1S1 (biogenesis of lysosomal organelles complex 1 subunit 1)
- CD320 (CD320 molecule)
- CHMP4B (charged multivesicular body protein 4B)
- CHMP4BP1 (charged multivesicular body protein 4B pseudogene 1)
- EMC2 (ER membrane protein complex subunit 2)
- GNAQ (G protein subunit alpha q)
- GNS (glucosamine (N-acetyl)-6-sulfatase)
- HMGB1 (high mobility group box 1)
- HMGB3 (high mobility group box 3)
- KNTC1 (kinetochore associated 1)
- MAP3K20 (mitogen-activated protein kinase kinase kinase 20)
- MRPL11 (mitochondrial ribosomal protein L11)
- MYDGF (myeloid derived growth factor)
- NDRG1 (N-myc downstream regulated 1)
- NDRG3 (NDRG family member 3)
- NIF3L1 (NGG1 interacting factor 3 like 1)
- NME1-NME2 (NME1-NME2 readthrough)
- NME2 (NME/NM23 nucleoside diphosphate kinase 2)
- NME2P1 (NME2 pseudogene 1)
- OPTN (optineurin)
- PCNP (PEST proteolytic signal containing nuclear protein)
- PFDN1 (prefoldin subunit 1)
- PITPNA (phosphatidylinositol transfer protein alpha)
- PPIC (peptidylprolyl isomerase C)
- RAB14 (RAB14, member RAS oncogene family)
- REEP5 (receptor accessory protein 5)
- RPL36A (ribosomal protein L36a)
- SEPHS1 (selenophosphate synthetase 1)
- SGCD (sarcoglycan delta)
- SKIC8 (SKI8 subunit of superkiller complex)
- SNAP23 (synaptosome associated protein 23)
- ST6GALNAC1 (ST6 N-acetylgalactosaminide alpha-2,6-sialyltransferase 1)
- SYAP1 (synapse associated protein 1)
- TFG (trafficking from ER to golgi regulator)
- THYN1 (thymocyte nuclear protein 1)
- TMX4 (thioredoxin related transmembrane protein 4)
- TUBB2A (tubulin beta 2A class IIa)
- UBQLN2 (ubiquilin 2)
- UTP3 (UTP3 small subunit processome component)
